Organism: Mus musculus
Source: Gene Ontology annotations
Aspect: biological process
Evidence codes: IBA biological aspect of ancestor; IDA direct assay; IEA electronic annotation; ISO sequence orthology; ISS sequence or structural similarity

Genes annotated directly (2):
- Sack1h (scaffolding CK1 anchoring protein H): involved in, ISS; IBA; IEA; ISO
- Htr2a (5-hydroxytryptamine (serotonin) receptor 2A): acts upstream of or within, IDA PMID:17720578

Further genes annotated to more specific terms (53):
4933427D14Rik, Aurka, Cep78, Cep83, Klhl21, Abl1, Cep131, Pibf1, Plk1, Anks4b, Spag5, Gas2l1, Filip1, C2cd3, Csnk1d, Cep250, Stil, Ccdc14, Mcph1, Cript, Kif20b, Hook3, Ush1c, Cep350, Dvl1,
Mid1, Bbs4, Cttnbp2nl, Ttk, Snx10, Pcm1, Gsk3b, Diaph1, Nudcd3, Filip1l, Lrrc45, Mapre2, Mid2, Luzp1, Stk3, Mapre3, Champ1, Gas2l2, Disc1, Cep63, Trim69, Ppp1r9b, Dctn2, Mapre1, Cep192,
Hnrnpu, Htt, Sack1d

GO term: protein localization to cytoskeleton
A process in which a protein is transported to, or maintained in, a location within the cytoskeleton.
Identifier: GO:0044380
Synonyms: protein localisation to cytoskeleton
Parent terms: is a protein localization to organelle
Child terms with annotated genes: chromosome passenger complex localization to spindle midzone (1); protein localization to microtubule cytoskeleton (45); protein localization to actin cytoskeleton (7)
